# dysgammaglobulinemia

Organism: Homo sapiens
Source: Rat Genome Database disease ontology annotations
Evidence codes: EXP inferred from experiment; IAGP association of genotype and phenotype

A selective immunoglobulin deficiency disease that is caused by a reduction in some types of gamma globulins.

Genes annotated directly (3):
- CD40LG (CD40 ligand): IAGP PMID:7678782
- IGKC (immunoglobulin kappa constant): EXP from CTD PMID:3931219
- UNG (uracil DNA glycosylase): IAGP PMID:12958596

Further genes annotated to more specific terms (27):
- AICDA (activation induced cytidine deaminase)
- LRBA (LPS responsive beige-like anchor protein)
- IKBKG (inhibitor of nuclear factor kappa B kinase regulatory subunit gamma)
- CD40 (CD40 molecule)
- DOCK8 (dedicator of cytokinesis 8)
- HLA-DQB1 (major histocompatibility complex, class II, DQ beta 1)
- NFKB1 (nuclear factor kappa B subunit 1)
- CTLA4 (cytotoxic T-lymphocyte associated protein 4)
- TERT (telomerase reverse transcriptase)
- CLEC16A (C-type lectin domain containing 16A)
- CD79A (CD79a molecule)
- DOCK8-AS1 (DOCK8 antisense RNA 1)
- IL6R (interleukin 6 receptor)
- ZNF341 (zinc finger protein 341)
- CD19 (CD19 molecule)
- STAT6 (signal transducer and activator of transcription 6)
- IFNG (interferon gamma)
- IL6ST (interleukin 6 cytokine family signal transducer)
- TNFRSF13B (TNF receptor superfamily member 13B)
- IFIH1 (interferon induced with helicase C domain 1)
- ICOS (inducible T cell costimulator)
- LOC130001435
- MVK (mevalonate kinase)
- TYK2 (tyrosine kinase 2)
- AHI1 (Abelson helper integration site 1)
- PVT1 (Pvt1 oncogene)
- STAT3 (signal transducer and activator of transcription 3)

Identifier: DOID:11702
Synonyms: dysgammaglobulinemias
Parent terms: is a selective immunoglobulin deficiency disease; is a blood protein disease
Child terms with annotated genes: immunoglobulin alpha deficiency (9); selective IgA deficiency disease (1); selective IgG deficiency disease (5); hyperimmunoglobulin syndrome (16)
